Organism: Homo sapiens
Source: Enrichr library Virus-Host PPI P-HIPSTer 2020
Set type: human proteins that interact, or are predicted to interact, with a virus or viral protein
Resource: http://phipster.org/

Genes (816):
A8MQB9, A8MYG8, AAK1, ABL1, ABL2, ABTB1, ACAP2, ACVR1, ACVR1B, ACVR1C, ACVR2B, ACVRL1, ADCK1, ADCK2, ADCK5, ADGRG2, ADRB2, AKT1, AKT2, AKT3, ALK, ANK1, ANK2, ANK3, ANKDD1A,
ANKDD1B, ANKEF1, ANKFY1, ANKHD1, ANKIB1, ANKK1, ANKLE1, ANKRD10, ANKRD13B, ANKRD16, ANKRD17, ANKRD18B, ANKRD19P, ANKRD2, ANKRD20A1, ANKRD20A2P, ANKRD20A3P, ANKRD20A4P, ANKRD20A5P, ANKRD20A8P, ANKRD22, ANKRD24, ANKRD26, ANKRD26P1, ANKRD28,
ANKRD29, ANKRD30A, ANKRD30B, ANKRD30BL, ANKRD31, ANKRD33B, ANKRD34A, ANKRD34B, ANKRD35, ANKRD36, ANKRD36B, ANKRD37, ANKRD42, ANKRD49, ANKRD50, ANKRD52, ANKRD55, ANKRD6, ANKRD60, ANKRD61, ANKRD62, ANKRD63, ANKRD65, ANKRD66, ANKRD9,
ANKS1A, ANKS1B, ANKS3, ANKS4B, ANKS6, APC, APOA5, APP, ARAF, ARHGAP20, ARHGAP23, ARHGAP32, ARHGEF11, ARHGEF4, ARRB2, ASAP1, ASB10, ASB11, ASB12, ASB14, ASB15, ASB16, ASB18, ASB2, ASB3,
ASB4, ASB5, ASB6, ASB7, ASB8, ASPG, ASZ1, ATM, ATP1B1, ATXN3, AURKA, AURKB, AURKC, AXIN1, AXL, B2M, BAG3, BARD1, BCCIP, BCR, BMPR1A, BMPR1B, BMPR2, BMX, BRAF,
BRCA1, BRF1, BRF2, BRSK1, BRSK2, BTK, BUB1B, CAB39, CAB39L, CABLES1, CABLES2, CALM1, CAMK1, CAMK1D, CAMK1G, CAMK2A, CAMK2B, CAMK2D, CAMK2G, CAMK4, CAMKK1, CAMKK2, CAMKV, CAPN1, CASK,
CASP8, CCNA1, CCNA2, CCNB1, CCNB2, CCNB3, CCNC, CCND1, CCND2, CCND3, CCNE1, CCNE2, CCNF, CCNG1, CCNG2, CCNH, CCNI, CCNI2, CCNJL, CCNK, CCNL1, CCNL2, CCNO, CCNP, CCNQ,
CCNQP1, CCNT1, CCNT2, CCNY, CCNYL1, CCNYL2, CCNYL3, CD28, CD8A, CDC42, CDC42BPA, CDK1, CDK10, CDK11A, CDK11B, CDK12, CDK13, CDK14, CDK16, CDK18, CDK2, CDK20, CDK3, CDK4, CDK5,
CDK5R1, CDK5R2, CDK6, CDK7, CDK8, CDK9, CDKL1, CDKL2, CDKL3, CDKL4, CDKL5, CDKN2A, CDKN2C, CDKN2D, CELF6, CELSR1, CHEK1, CHEK2, CHUK, CILK1, CIT, CKS1B, CLK1, CLK2, CLK3,
CNPPD1, CNTD1, COBL, COPB1, COQ8A, CPNE7, CPSF7, CSF1R, CSK, CSNK1A1, CSNK1A1L, CSNK1D, CSNK1E, CSNK1G1, CSNK1G2, CSNK1G3, CSNK2A1, CSNK2A2, CSNK2A3, CSNK2B, CTDP1, CTNNB1, CTR9, CTTNBP2, CUL1,
CUL3, CUL4A, CUL5, DAAM1, DAPK1, DAPK2, DAPK3, DCLK1, DCLK2, DDX3X, DENND5A, DGKZ, DIAPH1, DIDO1, DIPK1A, DIPK1C, DIPK2A, DIPK2B, DOCK5, DST, DUSP10, DUSP4, DUXA, DYNLL1, DYRK1A,
DYRK1B, DYRK2, DYRK3, DZANK1, EGFR, EHMT1, EHMT2, EIF2AK2, EIF2AK3, EIF4A3, ELAVL1, EML5, EML6, ENAH, EP300, EPHA10, EPHA2, EPHA3, EPHA5, EPHA6, EPHA7, EPHB1, EPHB2, EPHB4, EPHB6,
EPN1, EPS15, ERBB2, ERBB3, ERBB4, ERN1, ERN2, ESPN, ESPNL, ESR1, EVL, EZR, FANK1, FASLG, FES, FGFR1, FGFR2, FGFR3, FGFR4, FGR, FKBP5, FLT1, FLT4, FN1, FRMPD2,
FYN, GABPB1, GABPB2, GAK, GCHFR, GIT2, GLI1, GLIS3, GRAPL, GRB2, GRK1, GRK2, GRK4, GRK5, GRK6, GRK7, GSK3A, GSK3B, GTF2B, HACE1, HCK, HDAC1, HGS, HIPK1, HIPK2,
HIPK3, HIPK4, HMX1, HNRNPA1, HNRNPA2B1, HNRNPM, HOMER1, HOMER2, HOXA1, HOXA2, HOXB1, HOXB9, HOXD1, HSF5, HSP90AA1, HSP90AB1, HSPA4, HSPA5, HSPA8, HTATSF1, HUNK, IBTK, IGF1R, IKBKB, IKBKE,
IL7R, ILK, INSR, INVS, IRAK1, IRAK4, IRS1, IRS2, IRS4, ISX, ITGA4, ITK, ITPR3, JAK1, JAK2, JAK3, KALRN, KANK2, KANK4, KCNAB1, KDR, KIDINS220, KIR3DS1, KIT, KSR1,
KSR2, LATS1, LATS2, LCK, LHX5, LILRB1, LILRB2, LIMK1, LIMK2, LMTK3, LRRK1, LRRK2, LY6G6F, LYN, MACF1, MAFF, MAGEA4, MAK, MALT1, MAP2K1, MAP2K2, MAP2K3, MAP2K4, MAP2K5, MAP2K6,
MAP2K7, MAP3K1, MAP3K10, MAP3K11, MAP3K12, MAP3K13, MAP3K14, MAP3K15, MAP3K19, MAP3K2, MAP3K3, MAP3K4, MAP3K5, MAP3K6, MAP3K7, MAP3K8, MAP3K9, MAP4K1, MAP4K2, MAP4K3, MAP4K4, MAP4K5, MAPK1, MAPK11, MAPK12,
MAPK13, MAPK14, MAPK15, MAPK3, MAPK4, MAPK6, MAPK7, MAPK8, MAPK8IP1, MAPK8IP3, MAPK9, MAPKAPK2, MAPKAPK3, MAPKAPK5, MAPRE1, MARK1, MARK2, MARK3, MARK4, MAST1, MAST2, MAST3, MAST4, MASTL, MATK,
MEF2A, MEF2C, MELK, MERTK, MET, MGMT, MIB1, MINK1, MIXL1, MKNK1, MLKL, MMS19, MSN, MUSK, MYC, MYH9, MYLK, MYLK2, MYLK3, MYLK4, MYO3B, NCF4, NDUFA9, NEK10, NEK11,
NEK2, NEK3, NEK4, NEK5, NEK6, NEK7, NEK8, NEK9, NFATC4, NFKB1, NFKB2, NFKBIA, NFKBID, NFKBIE, NFKBIL1, NIM1K, NKX2-3, NLK, NOTCH1, NOTCH2, NOTCH4, NPM1, NPR1, NRARP, NRBP1,
NRBP2, NRK, NTRK1, NTRK3, NUAK1, NUAK2, NUDT12, OBSCN, OMG, ORC6, OXSR1, PAAF1, PABPC1, PAICS, PAK1, PAK2, PAK3, PAK4, PAK5, PAK6, PASK, PBK, PCK1, PCLO, PDE4D,
PDGFRA, PDGFRB, PDPK1, PDPK2P, PEA15, PEAK3, PFAS, PFDN1, PFKFB1, PHKG1, PHKG2, PHLDA3, PHLPP1, PIK3R1, PIM1, PIM2, PIM3, PKDCC, PKM, PKMYT1, PKN1, PKN2, PKN3, PLA2G6, PLEKHA7,
PLK1, PLK2, PLK3, PLK4, PLK5, PLS3, PNCK, POMK, POTEA, POTEB2, POTEC, POTED, POTEE, POTEG, PPARGC1A, PPP1R12A, PPP1R12B, PPP1R12C, PPP1R16A, PPP1R27, PRKAA1, PRKAA2, PRKAB1, PRKAB2, PRKACA,
PRKACB, PRKACG, PRKAR1B, PRKAR2A, PRKAR2B, PRKCA, PRKCB, PRKCD, PRKCE, PRKCG, PRKCH, PRKCI, PRKCQ, PRKCZ, PRKD1, PRKD2, PRKD3, PRKG1, PRKG2, PRKX, PRKY, PRP4K, PRSS3, PSKH1, PSKH2,
PSMD1, PSMD10, PSMD4, PTK2, PTK2B, PTK6, PTPN7, PTPRR, PXK, Q5SRD3, RAB24, RAD23B, RAF1, RAI14, RB1, RBL1, RBL2, RBM15, RBM20, RBMY1A1, RBMY1E, RERE, RET, RHOA, RIOK2,
RIOK3, RIPK1, RIPK2, RIPK3, RIPK4, RNASEL, ROCK1, ROR1, RPL27A, RPS6KA1, RPS6KA2, RPS6KA3, RPS6KA4, RPS6KA5, RPS6KA6, RPS6KB1, RPS6KB2, RPS6KC1, RPS6KL1, RSKR, RUNX1T1, RYK, SBK1, SBK2, SBK3,
SCYL1, SCYL2, SCYL3, SF3A1, SFN, SGK1, SGK2, SGK3, SH3D19, SH3RF2, SH3RF3, SH3YL1, SHANK3, SHF, SIK1, SIK2, SIK3, SIRT1, SLF1, SLK, SMAD3, SNCA, SNRK, SOWAHC, SOWAHD,
SPEG, SPRED3, SPTBN1, SQSTM1, SRC, SRMS, SRPK1, SRPK2, SSH2, STAC, STAC3, STAT1, STAT3, STK11, STK16, STK17B, STK24, STK25, STK26, STK3, STK31, STK32A, STK32B, STK32C, STK33,
STK35, STK36, STK38, STK38L, STK4, STK40, STKLD1, STRADB, STYK1, SUMO1, SUMO2, SYK, SYNE1, TANC2, TAOK1, TAOK2, TAOK3, TAP2, TARS1, TBCK, TBK1, TBR1, TDRD5, TEC, TEK,
TERB1, TESK2, TEX14, TGFBR1, TGFBR2, TIGD6, TLK1, TLK2, TNIK, TNK1, TNK2, TNKS, TNNI3K, TONSL, TP53, TPCN1, TPM4, TRIB1, TRIB2, TRIB3, TRIM28, TRIM9, TRIO, TRPA1, TRPM1,
TRPV5, TSSK1B, TSSK2, TSSK3, TSSK4, TSSK6, TTBK1, TTBK2, TTN, TUBA1A, TYK2, UACA, UBC, UBD, UBR2, UIMC1, ULK1, ULK2, ULK3, ULK4, USH1G, USP39, VARS1, VCAM1, VCP,
VRK3, VSX1, WASF1, WEE2, WNK2, WNK3, YES1, YWHAB, YWHAE, YWHAG, YWHAH, YWHAQ, YWHAZ, ZAP70, ZDHHC17, ZHX1

Gene list: Cercopithecine alphaherpesvirus 2 serine/threonine protein kinase US3 (gene: US3)
